Gene set: Serum iron measurement
Species: Homo sapiens
Database: Enrichr library DisGeNET
Set type: genes associated with a disease
Resource: https://www.disgenet.org

Genes (13):
SEPTIN9 CARMIL1 DTWD2 ERG HFE HLA-DQB1 NOTCH4 SCGN TF TFR2 TMPRSS6 ZDHHC14 ZFAT
